positive regulation of anoikis
Mus musculus, Gene Ontology annotations

Any process that activates or increases the frequency, rate or extent of anoikis.

Identifier: GO:2000210
Synonyms: positive regulation of detachment induced cell death; positive regulation of suspension induced apoptosis
Parent terms: is a positive regulation of apoptotic process; is a regulation of anoikis
Regulates: positively regulates anoikis
Aspect: biological process
Evidence codes: IBA biological aspect of ancestor; IEA electronic annotation; ISO sequence orthology; ISS sequence or structural similarity

Genes annotated directly (7):
- Brms1 (breast cancer metastasis-suppressor 1): involved in, ISS; ISO
- Chek2 (checkpoint kinase 2): involved in, ISO
- Cryba1 (crystallin, beta A1): involved in, ISO
- Mybbp1a (MYB binding protein (P160) 1a): involved in, IEA; ISO
- Ptrh2 (peptidyl-tRNA hydrolase 2): involved in, IBA; IEA; ISO
- Sik1 (salt inducible kinase 1): involved in, IEA; ISO
- Tle5 (TLE family member 5, transcriptional modulator): involved in, IEA; ISO
